# Age-associated B cell, Peripheral blood

Organism: Homo sapiens
Source: CellMarker 2.0
Tissue: Peripheral blood
Condition: normal

Marker genes (1):
- ITGAX (integrin subunit alpha X): experiment (PMID 34385315)

Papers: Effects of sex and aging on the immune cell landscape as assessed by single-cell transcriptomic analysis. Proceedings of the National Academy of Sciences of the United States of America 2021 (PMID 34385315)
